Organism: Homo sapiens
Source: miEAA, TransmiR Transcription factors precursor

microRNAs (97):
hsa-mir-106b, hsa-mir-1200, hsa-mir-12124, hsa-mir-1229, hsa-mir-146a, hsa-mir-151a, hsa-mir-1914, hsa-mir-1976, hsa-mir-23a, hsa-mir-24-2, hsa-mir-25, hsa-mir-27a, hsa-mir-2861, hsa-mir-30a, hsa-mir-3128, hsa-mir-3142, hsa-mir-3155a, hsa-mir-3157, hsa-mir-3159, hsa-mir-3180-1, hsa-mir-3180-2, hsa-mir-3180-3, hsa-mir-3186, hsa-mir-3193, hsa-mir-320a,
hsa-mir-320e, hsa-mir-3907, hsa-mir-3908, hsa-mir-3912, hsa-mir-3913-1, hsa-mir-3913-2, hsa-mir-3945, hsa-mir-3960, hsa-mir-4260, hsa-mir-4316, hsa-mir-4420, hsa-mir-4425, hsa-mir-4442, hsa-mir-4457, hsa-mir-4485, hsa-mir-4489, hsa-mir-4496, hsa-mir-4505, hsa-mir-4526, hsa-mir-4655, hsa-mir-4672, hsa-mir-4677, hsa-mir-4706, hsa-mir-4738, hsa-mir-4744,
hsa-mir-4751, hsa-mir-4772, hsa-mir-5010, hsa-mir-5093, hsa-mir-5190, hsa-mir-548at, hsa-mir-548j, hsa-mir-550a-1, hsa-mir-5696, hsa-mir-5698, hsa-mir-6125, hsa-mir-619, hsa-mir-628, hsa-mir-647, hsa-mir-6511a-1, hsa-mir-6515, hsa-mir-6516, hsa-mir-661, hsa-mir-6732, hsa-mir-6753, hsa-mir-6769b, hsa-mir-6770-1, hsa-mir-6770-3, hsa-mir-6771, hsa-mir-6772,
hsa-mir-6773, hsa-mir-6774, hsa-mir-6785, hsa-mir-6796, hsa-mir-6800, hsa-mir-6813, hsa-mir-6832, hsa-mir-6847, hsa-mir-6853, hsa-mir-6863, hsa-mir-6880, hsa-mir-6881, hsa-mir-7-2, hsa-mir-7109, hsa-mir-711, hsa-mir-7111, hsa-mir-7114, hsa-mir-7156, hsa-mir-7705, hsa-mir-7848, hsa-mir-8086, hsa-mir-93

microRNA set: AML1-ETO
